ovarian dysgenesis 10
Xenopus tropicalis, Alliance of Genome Resources disease annotations

A 46 XX gonadal dysgenesis characterized by primary amenorrhea and absent puberty that has material basis in homozygous mutation in the ZSWIM7 gene on chromosome 17p12.

Identifier: DOID:0061014
Synonyms: ODG10
Parent terms: is a autosomal recessive disease; is a 46 XX gonadal dysgenesis
Evidence codes: IEA electronic annotation

Associated genes (1):
- zswim7 (zinc finger, SWIM-type containing 7): implicated via orthology, IEA based on ZSWIM7 (Hsa)
